GO term: actin binding
Species: Xenopus tropicalis
Database: Gene Ontology annotations
Description: Binding to monomeric or multimeric forms of actin, including actin filaments.
Identifier: GO:0003779
Parent terms: is a cytoskeletal protein binding
Child terms with annotated genes: actin monomer binding (10); actin filament binding (169)
Aspect: molecular function
Evidence codes: IBA biological aspect of ancestor; IEA electronic annotation; ISS sequence or structural similarity

Genes annotated directly (2):
- shroom2 (shroom family member 2): enables, ISS; IEA
- wdr1 (WD repeat domain 1): enables, ISS

Genes annotated directly: enables, IEA (87):
abl1, ablim1, ablim2, ablim3, abra, ankrd24, ankrd35, avil, cap2, capzb, cfl1, cfl2, cnn1, cnn2, cnn3, cobl, cotl1, daam1, daam2, dbn1, dbnl, diaph1, diaph2, diaph3, dmtn,
dstn, epb41, epb41l1, epb41l2, epb41l3, ermn, espn, evl, fmnl1, fmnl2, fmnl3, fscn1, gmfb, gmfg, hip1, hip1r, inf2, ipp, jmy, kptn, lmo7, lmod1, LOC100485551, LOC101734770, LOC116407984,
neb, nrap, pfn4, pxk, rai14, shroom1, shroom3, spire1, spire2, sptb, sptbn1, sptbn2, sptbn4, svil, syne1, tln1, tln2, twf1, twf2, uaca, vasp, vcl, vil1, vill, was,
wasf1, wasf2, wasf3, washc1, wasl, wasll, whamm, wipf1, wipf2, wipf3, xirp1, xirp2

Genes annotated directly: enables, IEA; IBA (22):
- ssh3 (slingshot protein phosphatase 3)
- nf2 (NF2, moesin-ezrin-radixin like (MERLIN) tumor suppressor)
- mtss2 (MTSS I-BAR domain containing 2)
- ssh2 (slingshot protein phosphatase 2)
- rdx (radixin)
- ssh1 (slingshot protein phosphatase 1)
- msn (moesin)
- lmod3 (leiomodin 3)
- parvg (parvin gamma)
- parvb (parvin beta)
- mtss1.2 (metastasis suppressor 1, gene 2)
- LOC100485014 (merlin)
- phactr4 (phosphatase and actin regulator 4)
- ezr (ezrin)
- tlnrd1 (talin rod domain containing 1)
- mtss1 (metastasis suppressor 1, gene 1)
- cap1 (cyclase associated actin cytoskeleton regulatory protein 1)
- cald1 (caldesmon 1)
- pfn2 (profilin 2)
- pfn1 (profilin 1)
- lmod2 (leiomodin 2)
- parva (parvin alpha)

Genes annotated directly: enables, IBA (34):
- eps8 (epidermal growth factor receptor pathway substrate 8)
- eps8l1 (EPS8 like 1)
- eps8l2 (EPS8-like 2)
- eps8l3 (EPS8-like 3)
- fhl3 (four and a half LIM domains 3)
- fmn1 (formin 1)
- fmn2 (formin 2)
- ldb3 (LIM domain binding 3)
- map1a (microtubule associated protein 1A)
- map1b (microtubule associated protein 1B)
- map1s (microtubule associated protein 1S)
- mical2 (microtubule associated monooxygenase, calponin and LIM domain containing 2)
- mical3 (microtubule associated monooxygenase, calponin and LIM domain containing 3)
- mlph (melanophilin)
- myoz1 (myozenin 1)
- myoz2 (myozenin 2)
- myoz3 (myozenin 3)
- myrip (myosin VIIA and Rab interacting protein)
- ncald (neurocalcin delta)
- pdlim1 (PDZ and LIM domain 1)
- pdlim3 (PDZ and LIM domain 3)
- pdlim4 (PDZ and LIM domain 4)
- pdlim5 (PDZ and LIM domain 5)
- phactr1 (phosphatase and actin regulator 1)
- phactr2 (phosphatase and actin regulator 2)
- phactr3 (phosphatase and actin regulator 3)
- plekhh2 (pleckstrin homology, MyTH4 and FERM domain containing H2)
- snx25 (sorting nexin 25)
- synpo (synaptopodin)
- synpo2 (synaptopodin 2)
- synpo2l (synaptopodin 2-like)
- tmod2 (tropomodulin 2)
- tmod3 (tropomodulin 3)
- vps16 (VPS16, CORVET/HOPS core subunit)

Further genes annotated to more specific terms (131):
- myh15 (myosin heavy chain 15)
- hcls1 (hematopoietic cell-specific Lyn substrate 1)
- myo5b (myosin VB)
- myo1e.2 (myosin IE, gene 2)
- tpm2 (tropomyosin 2)
- actn1 (actinin alpha 1)
- frg1 (FSHD region gene 1)
- arpc1a (actin related protein 2/3 complex subunit 1A)
- lcp1 (lymphocyte cytosolic protein 1 (L-plastin))
- nebl (nebulette)
- tpm1 (tropomyosin 1)
- tagln2 (transgelin 2)
- coro1a (coronin, actin binding protein, 1A)
- LOC100495065 (myosin-3)
- gas2 (growth arrest specific 2)
- ppp1r9al (protein phosphatase 1 regulatory subunit 9A like)
- coro7 (coronin 7)
- myh2 (myosin, heavy chain 2, skeletal muscle, adult)
- capza2 (capping actin protein of muscle Z-line subunit alpha 2)
- myh4l (myosin heavy chain 4 like)
- myh8 (myosin, heavy chain 8, skeletal muscle, perinatal)
- iqgap2 (IQ motif containing GTPase activating protein 2)
- triobp (TRIO and F-actin binding protein)
- ppp1r9a (protein phosphatase 1 regulatory subunit 9A)
- arpc3 (actin related protein 2/3 complex subunit 3)
- flnb (filamin B)
- coro6 (coronin 6)
- LOC100494783 (uncharacterized LOC100494783)
- myh7l (myosin, heavy chain 7, cardiac muscle, beta)
- LOC100496020 (adseverin)
- iqgap3 (IQ motif containing GTPase activating protein 3)
- actn3 (actinin alpha 3)
- LOC116410963
- myo10 (myosin 10)
- myo6 (myosin VI)
- cttn (cortactin)
- cobll1 (cordon-bleu WH2 repeat protein like 1)
- LOC100495802 (myosin-4-like)
- marcks (myristoylated alanine-rich protein kinase C substrate)
- actr3 (ARP3 actin-related protein 3 homolog)
- myo1d (myosin ID)
- coro2b (coronin, actin binding protein, 2B)
- LOC101731603 (cytospin-A-like)
- abitram (actin binding transcription modulator)
- gas2l1 (growth arrest specific 2 like 1)
- gas2l3 (growth arrest specific 2 like 3)
- ctnna1 (catenin alpha 1)
- gsn (gelsolin)
- arpc4 (actin related protein 2/3 complex subunit 4)
- add1 (adducin 1)
- LOC100495968 (myosin-4)
- espnl (espin like)
- tmsb15a (thymosin beta 15A)
- myo1e (myosin IE, gene 1)
- iqgap1 (IQ motif containing GTPase activating protein 1)
- tagln (transgelin)
- myo1f (myosin IF)
- tmsb4x (thymosin beta 4 X-linked)
- tulp1 (TUB like protein 1)
- myo16 (myosin XVI)
- micall2 (MICAL-like 2)
- myh4 (myosin, heavy chain 4, skeletal muscle)
- myh11 (myosin heavy chain 11)
- flii (FLII actin remodeling protein)
- myh9 (myosin heavy chain 9)
- LOC100495690 (myosin-16)
- myo19 (myosin XIX)
- myh13 (myosin, heavy chain 13, skeletal muscle)
- ctnnal1 (catenin alpha-like 1)
- lima1 (LIM domain and actin binding 1)
- capza1 (capping actin protein of muscle Z-line subunit alpha 1)
- ppp1r9b (protein phosphatase 1 regulatory subunit 9B)
- aif1l (allograft inflammatory factor 1-like)
- coro1c (coronin 1C)
- MGC76092 (uncharacterized protein MGC76092)
- flna (filamin A)
- myo1a (myosin IA)
- capg (capping protein (actin filament), gelsolin-like)
- LOC100496364 (coronin-6)
- limd2 (LIM domain containing 2)
- actr2 (ARP2 actin-related protein 2 homolog)
- ctnna3 (catenin alpha 3)
- myo5a (myosin VA)
- LOC100485637 (myosin-7)
- add2 (adducin 2)
- coro2a (coronin 2A)
- arpc1b (actin related protein 2/3 complex subunit 1B)
- pls1 (plastin 1)
- pof1b (POF1B, actin binding protein)
- myl4 (myosin light chain 4)
- shroom4 (shroom family member 4)
- myh3 (myosin, heavy chain 3, skeletal muscle, embryonic)
- gas2l2 (growth arrest specific 2 like 2)
- LOC101733172 (unconventional myosin-Ig)
- pls3 (plastin 3)
- sptbn5 (spectrin, beta, non-erythrocytic 5)
- LOC101730386 (myosin-4-like)
- micall1 (MICAL like 1)
- myo1h (myosin IH)
- ctnna2 (catenin alpha 2)
- flnc (filamin C)
- myo1c (myosin IC)
- syne3 (spectrin repeat containing, nuclear envelope family member 3)
- myh7
- myo9b (myosin IXB)
- myh6 (myosin, heavy chain 6, cardiac muscle, alpha)
- actn4 (actinin alpha 4)
- tpm4 (tropomyosin 4)
- fhod1 (formin homology 2 domain containing 1)
- sptan1 (spectrin, alpha, non-erythrocytic 1)
- myh7b (myosin, heavy chain 7B, cardiac muscle, beta)
- actn2 (actinin alpha 2)
- LOC100493121 (myosin-4)
- LOC100495212 (myosin-4-like)
- ehbp1l1 (EH domain binding protein 1 like 1)
- myo5c (myosin VC)
- add3 (adducin 3)
- tmsb10 (thymosin beta 10)
- mprip (myosin phosphatase Rho interacting protein)
- scin (scinderin)
- arpc2 (actin related protein 2/3 complex subunit 2)
- clmn (calmin)
- LOC100493774 (myosin-10)
- myo9a (myosin 9a)
- fhod3 (formin-like 3)
- tpm3
- ehbp1 (EH domain binding protein 1)
- fscn2 (fascin actin-bundling protein 2, retinal)
- LOC100495638
- myo18b (myosin 18b)
- lasp1 (LIM and SH3 protein 1)
